# C-type glycerophospholipase activity

Organism: Bos taurus
Source: Gene Ontology annotations
Aspect: molecular function
Evidence codes: IEA electronic annotation

A glycerophospholipase activity that cleaves the first phosphodiester bond between the phosphate and glycerol, producing a mono- or a diacylglycerol, depending on whether the substrate is a lysoglycerophospholipid or a glycerophospholipid.

Genes annotated directly: enables, IEA (7):
GDPD2 PLCB2 PLCD1 PLCE1 PLCG1 PLCH2 PLCZ1

Further genes annotated to more specific terms (10):
- CCL5 (C-C motif chemokine ligand 5)
- PLCB1 (phospholipase C beta 1)
- PLCB4 (phospholipase C beta 4)
- PLCD3 (phospholipase C delta 3)
- PLCD4 (phospholipase C delta 4)
- PLCG2 (phospholipase C gamma 2)
- PLCH1 (phospholipase C eta 1)
- PLCL1 (phospholipase C like 1 (inactive))
- PLCL2 (phospholipase C like 2)
- SMPD1 (sphingomyelin phosphodiesterase 1)

Identifier: GO:0004629
Synonyms: C-type phospholipase activity; phospholipase C activity
Parent terms: is a glycerophospholipase activity; is a phosphoric diester hydrolase activity
Child terms with annotated genes: phosphatidylinositol-4,5-bisphosphate phospholipase C activity (15); phosphatidylcholine phospholipase C activity (1); phosphatidylinositol phospholipase C activity (6); lysophospholipase C activity (2); GPI anchor phospholipase C activity (1)
